Set: GOBP_SWIMMING_BEHAVIOR
Species: Homo sapiens
Database: MSigDB 2026.2.Hs, GO biological process
Description: swimming behavior
Exact source: GO:0036269

Members (7):
OTOP1, BLOC1S6, SLC30A4, APP, BLOC1S5, CASP3, BACE1
